# PD226002

Organism: Homo sapiens
Source: Probes & Drugs

Targets (4):
- TGR: biochemical pActivity 6.15
- AMPC: biochemical pActivity 4.0
- FTL (ferritin light chain): biochemical pActivity 4.85
- POLB (DNA polymerase beta): biochemical pActivity 4.1
